L-glutamate transmembrane import into vacuole
Candidozyma auris, Gene Ontology annotations

The directed movement of L-glutamate into the vacuole across the vacuolar membrane.

Identifier: GO:0090515
Parent terms: is a L-glutamate transmembrane transport; is a glutamate transmembrane import into vacuole
Aspect: biological process
Evidence codes: IEA electronic annotation

Genes annotated directly (1):
- B9J08_001929: acts upstream of or within, IEA
